Disease: autosomal dominant mutilating palmoplantar keratoderma with periorificial keratotic plaques
Species: Homo sapiens
Database: Alliance of Genome Resources disease annotations
Description: A mutilating palmoplantar keratoderma with periorificial keratotic plaques that has material basis in heterozygous mutation in the TRPV3 gene on chromosome 17p13.2.
Identifier: DOID:0112013
Synonyms: autosomal dominant Olmsted syndrome; mutilating palmoplantar keratoderma with periorificial keratotic plaques 1; OLMS1; Olmsted syndrome 1; PPKM1
Parent terms: is a autosomal dominant disease; is a mutilating palmoplantar keratoderma with periorificial keratotic plaques
Evidence codes: IAGP association of genotype and phenotype

Associated genes (1):
- TRPV3 (transient receptor potential cation channel subfamily V member 3): implicated, IAGP
